GO term: myosin complex
Species: Candida parapsilosis CDC317
Database: Gene Ontology annotations
Description: A protein complex, formed of one or more myosin heavy chains plus associated light chains and other proteins, that functions as a molecular motor; uses the energy of ATP hydrolysis to move actin filaments or to move vesicles or other cargo on fixed actin filaments; has magnesium-ATPase activity and binds actin. Myosin classes are distinguished based on sequence features of the motor, or head, domain, but also have distinct tail regions that are believed to bind specific cargoes.
Identifier: GO:0016459
Parent terms: is a protein-containing complex; part of actin cytoskeleton
Child terms with annotated genes: unconventional myosin complex (2)
Aspect: cellular component
Evidence codes: IEA electronic annotation

Genes annotated directly (3):
- MYO5 (myosin 5): part of, IEA
- MYO1 (myosin 1): part of, IEA
- MYO2 (myosin 2): part of, IEA

Further genes annotated to more specific terms (1):
CMD1
